# NONHSAG019743

Organism: Homo sapiens
Source: miEAA, NPInter precursor

microRNAs (3):
hsa-mir-32, hsa-mir-222, hsa-mir-6807
